Organism: Homo sapiens
Source: TISSUES (Jensen lab), knowledge channel; confidence from 1 to 5
Aspect: BrendaTissueOBO

Genes annotated directly: confidence 4, UniProtKB-RC (232):
A4GNT, AACS, ABLIM3, ACAD11, ACOT7, ACSL4, ACTA2, ACTG2, ADH7, AIDA, AKAP9, ALDH3A1, AMIGO2, ANKRD36C, ARID1A, ARMC1, ASB13, ASB2, ATF7IP2, ATG16L2, B3GNT3, BACE2, BCAP31, BCHE, BMERB1,
BTBD10, C11orf52, C19orf12, C1orf116, CA7, CACHD1, CADM2, CADPS2, CALCOCO2, CAMKK2, CAPN9, CAPZA1, CBLIF, CCDC80, CCDC88C, CCDC97, CCKAR, CCKBR, CD320, CDC23, CDCA7, CDK5RAP1, CENPQ, CENPW, CEP76,
CHGA, CHRNA7, CIAO1, CLPTM1L, CLU, CMAS, CNTD1, CNTLN, COPA, CRISP3, CTNNAL1, CYP2C18, DDAH1, DDX19A, DDX19B, DDX55, DENND3, DIABLO, DPYS, DUSP6, EDN2, EFCAB7, EIF3D, ENO1, FA2H,
FABP1, FAM234A, FOXA3, FOXO3, GALNT14, GAST, GHRL, GKN1, GKN2, GLP2R, GOLGA4, GOT2, GSDMA, GTF2F1, GTF2H2C, GTF3C6, H2BC12, H3C1, H3C10, H3C11, H3C12, H3C2, H3C3, H3C4, H3C6,
H3C7, H3C8, HADHB, HLA-DRB5, HOXB7, HRH2, HSD3B7, HSDL2, IL32, INPP5B, ISOC2, J3KTN4_HUMAN, KCMF1, KDELR3, KLRK1, KRTCAP2, KYAT3, LGALS9, LGALS9B, LIAT1, LIPF, LNPK, LRRCC1, LZIC, MAIP1,
MAPKAP1, MDM4, MFF, MLNR, MPPED2, MRPL35, MS4A12, MUC5AC, MUC6, MYO15B, NAALADL2, NCBP3, NDFIP1, NME4, NPTN, NRXN3, NTN4, NXPE2, OLFML3, PARD3B, PGA3, PGA4, PGA5, PGC, PGGHG,
PGM2, PHYKPL, PLA2G5, PLEKHB1, PLSCR4, PNPLA7, POPDC2, PPM1B, PPP1R15B, PRICKLE4, PTCD3, PUS7L, RAB11FIP1, REC8, SDC4, SEC11A, SENP1, SEPTIN1, SERF2, SLC44A2, SLC44A3, SLC66A3, SLC71A1, SLC9A4, SLC9A8,
SLFN13, SMC6, SNX16, SNX33, SNX7, SPAG16, SPMIP4, ST8SIA1, STC1, STEAP4, STK33, SULT1C2, SUMF1, SURF1, SYNGR2, TACR2, TAOK3, TCEAL3, TFF1, TFF2, THAP1, TJP3, TLCD3A, TMEM106B, TMEM163,
TMEM214, TMEM35A, TMEM39A, TMEM68, TNFAIP8, TNRC6A, TOR3A, TP53I3, TPM2, TRAF1, TRAF2, TSPAN13, TUBD1, UBAP1, UBLCP1, URGCP, USP38, USP47, VIM, VPS45, VSIG1, WDR13, WDR48, WFDC1, WSCD1,
YIPF4, ZDHHC14, ZFAND1, ZNF195, ZNF385B, ZNF438, ZNF616

Term: stomach
A dilatation of the alimentary canal of a vertebrate communicating anteriorly with the esophagus and posteriorly with the duodenum.
Identifier: BTO:0001307
Parent terms: part of gastrointestinal tract
Child terms with annotated genes: abomasum (46); gastric fundus (1); gastric mucosa (46); gastric antrum (1)
